# positive regulation of immunological synapse formation (GO:2000522)

Organism: Mus musculus
Source: miEAA, GO Annotations indirect mature

microRNAs (1):
- mmu-miR-202-3p
